Organism: Homo sapiens
Source: SMPDB, Enrichment Map gene sets

Genes (1):
rplS

Pathway: Amikacin Action Pathway
Identifier: SMP0000253
